Organism: Homo sapiens
Source: miEAA, NPInter mature

microRNAs (83):
- hsa-miR-103a-2-5p
- hsa-miR-106a-3p
- hsa-miR-106b-3p
- hsa-miR-1225-3p
- hsa-miR-1252-5p
- hsa-miR-1269a
- hsa-miR-1270
- hsa-miR-1271-5p
- hsa-miR-1275
- hsa-miR-1288-3p
- hsa-miR-1291
- hsa-miR-130a-3p
- hsa-miR-130b-3p
- hsa-miR-146a-3p
- hsa-miR-1470
- hsa-miR-148a-3p
- hsa-miR-149-3p
- hsa-miR-155-3p
- hsa-miR-17-3p
- hsa-miR-182-3p
- hsa-miR-1911-3p
- hsa-miR-1915-3p
- hsa-miR-192-3p
- hsa-miR-193a-3p
- hsa-miR-1972
- hsa-miR-19a-3p
- hsa-miR-19b-1-5p
- hsa-miR-20a-3p
- hsa-miR-20b-3p
- hsa-miR-2113
- hsa-miR-218-1-3p
- hsa-miR-218-2-3p
- hsa-miR-301a-3p
- hsa-miR-301b-3p
- hsa-miR-3127-5p
- hsa-miR-3132
- hsa-miR-3146
- hsa-miR-3154
- hsa-miR-3166
- hsa-miR-3173-3p
- hsa-miR-3179
- hsa-miR-3183
- hsa-miR-3185
- hsa-miR-3194-5p
- hsa-miR-3199
- hsa-miR-326
- hsa-miR-330-3p
- hsa-miR-331-3p
- hsa-miR-365a-3p
- hsa-miR-371a-3p
- hsa-miR-425-3p
- hsa-miR-4267
- hsa-miR-4269
- hsa-miR-4281
- hsa-miR-4289
- hsa-miR-4295
- hsa-miR-4311
- hsa-miR-432-3p
- hsa-miR-454-3p
- hsa-miR-512-3p
- hsa-miR-515-3p
- hsa-miR-518a-3p
- hsa-miR-518b
- hsa-miR-518c-3p
- hsa-miR-518d-3p
- hsa-miR-518f-3p
- hsa-miR-519a-3p
- hsa-miR-519b-3p
- hsa-miR-519c-3p
- hsa-miR-519d-3p
- hsa-miR-519e-3p
- hsa-miR-526b-3p
- hsa-miR-527
- hsa-miR-548m
- hsa-miR-548p
- hsa-miR-548s
- hsa-miR-584-5p
- hsa-miR-620
- hsa-miR-767-3p
- hsa-miR-873-5p
- hsa-miR-93-3p
- hsa-miR-940
- hsa-miR-96-3p

microRNA set: SNX17
